ZNF491 (zinc finger protein 491)
Homo sapiens, ChEA3 tissue library, lymphatic

Content: genes co-expressed with the factor in samples of this tissue

Co-expressed genes (300):
ACTG1P22, TRBV22-1, OR7E1P, RP11-193I22.2, BTF3L4P4, TSSK1A, AC022153.1, OR8B3, PDCL3P6, ZNF847P, H1-8, AC005758.1, ANKRD34C, RNF19BPX, CTD-2528L19.3, ELOCP2, CCT4P2, LCE3D, RP11-560G2.2, TACC1P1, NRBF2P3, CICP23, NF1P5, NAA11, UBQLN4P2,
CCDC172, RP11-444J21.2, AC009945.4, RP11-420A21.1, RP11-204E4.4, OR8A2P, MTCO2P31, REXO1L8P, TRAPPC2P5, FRG2GP, CSPG4P3Y, QRSL1P2, DPY19L1P2, CSPG4P4Y, SOCS5P2, DUXB, LRRTM3, RP11-51L5.3, RP11-391J13.1, RPL36AP29, PGGT1BP1, MED15P6, UNC93B4, KRTAP21-4P, RP11-674I16.2,
HNRNPH3P1, KRT8P37, RP11-790I12.6, TAF13P2, NCAPGP2, RP11-188I24.1, PDE6H, LARP1BP2, HIGD1AP8, CTC-260E6.12, RP11-277I20.2, ANKRD66, KRTAP4-8, RP11-208G20.3, RP11-547M24.1, TEX55, EEF1B2P5, TATDN1P1, PHB1P1, CTD-2290P7.1, PIGUP1, PPIAP24, NRBF2P1, RP11-142L4.2, COP1P1,
OR4F7P, COX5AP2, DUTP6, ECEL1P1, ABHD17AP1, DDX6P2, RP11-603K19.1, Z69890.1, RP11-274J2.1, ZNF209P, RPL21P71, RP11-262M14.2, NLRP9P1, XXYAC-YM21GA2.1, CSF2RBP1, OR8B7P, ADAM18, RP11-307L3.2, NECAP1P2, TBC1D29P, RP11-569G9.7, RP11-232D9.1, PSMC1P12, RP5-1061H20.3, OR9A1P,
UBE2V2P3, SBF1P1, GJA6P, RP11-195F19.29, RP11-104C4.6, RPL15P1, RP11-565P22.6, RP4-612C19.1, RP11-572M11.2, ETF1P1, RP11-1396O13.13, OSTCP5, ERHP1, RP13-258O15.1, TUBA3GP, SH2D4B, S100A7A, THAP5P1, SUMO2P20, RP13-347D8.7, TPPP2, RP11-831F12.3, RP11-631M21.7, INS-IGF2, RP11-548K12.6,
RP11-60C6.5, AC013262.1, TSSK6, OR7E117P, CTD-2275D10.2, EDDM3CP, RP11-674I16.1, RP11-40H20.5, AC073055.2, RP5-1132H15.3, RPS15AP6, TUBB4AP1, RP11-156F23.2, CTB-79E8.3, RP11-72B4.2, BX255923.2, NTAN1P2, RP11-271K11.5, CTC-281F24.2, RP11-793K1.1, MTHFD1P1, AE000658.25, TERF1P5, RP11-57C19.2, TMEM14DP,
RP11-90H3.1, RP5-988G15.1, RP11-277I20.3, GDI2P2, RP11-476C8.2, AC005336.5, RP3-522J7.5, ZNF879, RP11-973N13.2, OVOL3, RPL18AP8, TRBV10-2, ZFP28, RP11-337A23.5, BTBD8, OCM, NDUFAF4P1, RPL5P14, UBE2FP1, DUX4L18, RP3-406A7.5, UBE3AP2, RP3-407E4.4, RP11-638I2.10, TSEN15P2,
RP11-108O10.8, SNRPGP2, PPIAP13, ZNF890P, TMPRSS5, RPS12P20, RP11-4K3__A.3, RPL26P30, GAPDHP31, AC013470.8, NDUFAF4P4, ST13P11, SDAD1P1, GALNTL5, PAX7, DYNC1I2P1, EEF1DP4, RP11-313M3.1, RP11-330L19.1, RP11-312J18.5, RP11-613C6.4, AP000866.1, CHCHD4P5, L34079.2, WDR35,
AC010412.1, AC022405.1, TBC1D28, HNRNPLP1, OR7E125P, EEF1A1P2, RPS26P28, KRT82, AC068657.2, RP11-640B6.1, CTC-512J14.5, RP11-813P10.2, RPL7L1P3, TSPAN16, RP11-76H14.2, RP11-336N8.3, RP11-972K6.1, KCNIP4, HMGA1P2, BNIP3P5, VN1R5, MEIOSIN, USP41P, ST13P4, FRG1KP,
AL031664.1, SACK1C, AC000089.3, MTCO3P13, RPL4P6, RP3-340B19.2, IRX2-DT, CTC-273B12.7, TUFMP1, PPIAL4A, AC010677.5, MORF4, RP11-333A23.2, ACTG1P16, PABPC4L, CCDC60, NMUR2, HNRNPA1P39, RP11-676M6.1, ZNF355P, MALRD1, MTCO1P45, PIGY, HNRNPA1P47, ZFP3,
CTD-2248H3.1, AC104978.1, VN1R82P, PRSS3P1, ST13P6, RP11-564D11.3, OR10V3P, ZNF443, TMOD4, RPL7P51, PLAAT2, HAUS6P1, ZNF725P, ELMOD2, HNRNPA1P59, KRT8P50, RP11-65N13.6, AC012501.3, SCGB2B2, WI2-89927D4.1, MEIG1, UBTFL11, SENP7, ZNF962P, TSSK4,
RPL34P33, RP11-720N19.1, DNAI7, AC078899.3, PCDHB19P, RP11-360D2.2, HTR5BP, CTD-2561J22.2, GRM3, ENSAP2, AL358852.1, FABP5P3, MTND5P13, RP11-305M3.2, AC073610.5, RP5-1163L11.2, RP11-193H5.2, NLRP2B, RPL17P49, HHAT, ZNF678, RPS27P14, LRP1B, CNN2P8, RP11-690G19.4
